Organism: Homo sapiens
Source: Harmonizome dataset NURSA Protein-Protein Interactions
Set type: interacting protein
Association: protein-protein associations by co-occurrence of proteins in complexes recovered using IP-MS
Measurement: protein complex by immuno-precipitation followed by mass spectrometry

Genes (1):
DCTN1

Gene list: SMARCAD1
SWI/SNF-related, matrix-associated actin-dependent regulator of chromatin, subfamily a, containing DEAD/H box 1. This gene encodes a member of the SNF subfamily of helicase proteins. The encoded protein plays a critical role in the restoration of heterochromatin organization and propagation of epigenetic patterns following DNA replication by mediating histone H3/H4 deacetylation. Mutations in this gene are associated with adermatoglyphia. Alternatively spliced transcript variants encoding multiple isoforms have been observed for this gene. [provided by RefSeq, Dec 2011] (NCBI Entrez Gene Database, 56916)
Link: http://www.ncbi.nlm.nih.gov/gene/56916
